GO term: nitrate reductase activity
Species: Mus musculus
Database: Gene Ontology annotations
Description: Catalysis of the reaction: nitrite + acceptor = nitrate + reduced acceptor.
Identifier: GO:0008940
Parent terms: is a oxidoreductase activity, acting on other nitrogenous compounds as donors
Aspect: molecular function
Evidence codes: IBA biological aspect of ancestor; IEA electronic annotation; ISO sequence orthology

Genes annotated directly (3):
- Gphn (gephyrin): enables, ISO
- Mtarc1 (mitochondrial amidoxime reducing component 1): enables, IBA; IEA; ISO
- Mtarc2 (mitochondrial amidoxime reducing component 2): enables, IBA; IEA; ISO
